# PMC10380530__F1

Organism: Homo sapiens
Source: Harmonizome dataset PFOCR Pathway Figure Associations 2024
Set type: pathway
Association: protein-pathway associations extracted from figures in published literature
Measurement: association by literature curation

Comprehensive Review: Unveiling the Pro-Oncogenic Roles of IL-1ß and PD-1/PD-L1 in NSCLC Development and Targeting Their Pathways for Clinical Management (Pathway Figure Optical Character Recognition, )

Genes (7):
- GSDMD (gasdermin D)
- IRAK1 (interleukin 1 receptor associated kinase 1)
- IRAK2 (interleukin 1 receptor associated kinase 2)
- IRAK3 (interleukin 1 receptor associated kinase 3)
- IRAK4 (interleukin 1 receptor associated kinase 4)
- MYD88 (MYD88 innate immune signal transduction adaptor)
- TRAF6 (TNF receptor associated factor 6)

Study: PMC10380530
Link: https://pfocr.wikipathways.org/figures/PMC10380530__F1.html
